Organism: Xenopus laevis
Source: Gene Ontology annotations
Aspect: biological process
Evidence codes: IC inferred by curator

Genes annotated directly (1):
- elavl1.L (ELAV like RNA binding protein 1 L homeolog): acts upstream of or within, IC PMID:17355986

GO term: regulation of mRNA 3'-end processing
Any process that modulates the frequency, rate or extent of mRNA 3'-end processing, any process involved in forming the mature 3' end of an mRNA molecule.
Identifier: GO:0031440
Parent terms: is a regulation of mRNA processing
Regulates: regulates mRNA 3'-end processing
